Set: TG(20:3n6/18:3(9Z,12Z,15Z)/18:4(6Z,9Z,12Z,15Z))
Species: Homo sapiens
Database: Harmonizome dataset HMDB Metabolites of Enzymes
Link: http://www.hmdb.ca/metabolites/HMDB53935
Set type: metabolite
Association: protein-metabolite associations by manual literature curation
Measurement: association by literature curation

Genes (34):
MOGAT3, P4HB, MOGAT1, CPT2, PNLIPRP2, LIPE, DGAT2, PNLIPRP1, PNPLA4, APOB, CPT1A, APOA5, PNLIP, APOC3, APOA4, PLB1, SLC27A1, MOGAT2, CES1, PNPLA3, MGLL, LIPF, DGAT1, MTTP, LIPC,
CEL, LIPA, APOA1, CD36, LIPG, CETP, LPL, CPT1B, APOE
